Organism: Xenopus tropicalis
Source: Gene Ontology annotations
Aspect: molecular function
Evidence codes: IBA biological aspect of ancestor; ISS sequence or structural similarity

Genes annotated directly (3):
- fignl1 (fidgetin-like 1): enables, ISS
- LOC100493204: enables, IBA
- notum (notum, palmitoleoyl-protein carboxylesterase): enables, IBA

Further genes annotated to more specific terms (6):
fign, gcg.2, katna1, katnal1, katnal2, spast

GO term: protein-containing complex destabilizing activity
A molecular function that involves direct binding to one of the subunits of a protein-containing complex and promoting the dissociation of one or many subunits. This often happens by changing the conformation of the protein being bound, which decreases its affinity for the rest of the complex.
Identifier: GO:0140776
Parent terms: is a molecular_function
Child terms with annotated genes: microtubule destabilizing activity (7)
